Organism: Homo sapiens
Source: Orphanet rare diseases and associated genes

Associated genes (1):
- MMADHC (metabolism of cobalamin associated D): disease-causing germline mutation(s), PMID:18385497

Disease: Methylcobalamin deficiency type cblDv1
Identifier: ORPHA:308380
Parent terms: is a Homocystinuria without methylmalonic aciduria
